decreased cellular nitric oxide level during stationary phase
Schizosaccharomyces pombe, PomBase single-locus phenotype annotations

A cell phenotype in which the amount of nitric oxide measured in a cell is lower than normal when the population in which the cell is found is in stationary phase.

Identifier: FYPO:0006410
Synonyms: decreased cellular nitric oxide level in stationary phase; decreased cellular NO level during stationary phase; reduced cellular nitric oxide level during stationary phase
Parent terms: is a altered cellular nitric oxide level

Genes whose perturbation gives this phenotype (1):
- qcr8 (ubiquinol--cytochrome-c reductase subunit Qcr8): qcr8delta (deletion, Substance quantification) PMID:26645666
